Disease: spinal muscular atrophy with lower extremity predominant
Species: Homo sapiens
Database: Rat Genome Database disease ontology annotations
Description: A spinal muscular atrophy that has material basis in autosomal dominant inheritance and is characterized by muscle weakness and wasting in the lower limbs, most affecting the thigh muscles.
Identifier: DOID:0070348
Synonyms: spinal muscular atrophy with lower extremity predominance; spinal muscular atrophy with predominant lower extremity
Parent terms: is a autosomal dominant disease; is a spinal muscular atrophy; is a Nervous System Heredodegenerative Disorders
Child terms with annotated genes: spinal muscular atrophy with lower extremity predominant 2A (2); spinal muscular atrophy with lower extremity predominant 2B (2); spinal muscular atrophy with lower extremity predominant 1 (1)
Evidence codes: IAGP association of genotype and phenotype

Genes annotated directly (2):
- BICD2 (BICD cargo adaptor 2): IAGP from ClinVar PMID:28492532; IAGP from ClinVar PMID:29274205
- DYNC1H1 (dynein cytoplasmic 1 heavy chain 1): IAGP from ClinVar; IAGP from ClinVar PMID:22368300; IAGP from ClinVar PMID:23603762; 2 more

Further genes annotated to more specific terms (2):
- MT-ND6 (mitochondrially encoded NADH dehydrogenase 6)
- TIA1 (TIA1 cytotoxic granule associated RNA binding protein)
